# PMC3470785-NIHMS377161-supplement-3.pdf-153-SALL4 SALL4

Organism: Homo sapiens
Source: Enrichr library Rummagene transcription factors
Set type: gene sets mined from supplementary tables of open-access papers
Resource: https://rummagene.com/

Genes (51):
AVIL, AVL9, CASC3, CBFA2T2, CCDC28A, CHRFAM7A, CHRNA7, COL19A1, CREM, CYRIB, DOLK, F8, FAM219A, GAREM1, GNAS, HK1, INPP4B, JTB, NIBAN3, OPN1LW, OPN1MW, OPN1MW2, OPN1MW3, PCDHB14, PDCD10,
PDCD5, PDE8B, PLPP3, POLR3D, PRSS38, RIGI, RNF111, RTL9, SLC35E4, SLC66A1, SSX1, SSX2, SSX2B, SSX3, SSX4, SSX4B, SSX5, SSX6P, SSX7, SSX8P, SSX9P, TMEM70, TNS2, VN1R2, VN1R3,
ZCCHC14

Study: PMC3470785
